Organism: Homo sapiens
Source: miEAA, NPInter mature

microRNAs (3):
- hsa-miR-532-3p
- hsa-miR-1197
- hsa-miR-1306-3p

microRNA set: RP11-186N15.3
